SNU685
Homo sapiens, Harmonizome dataset CCLE Cell Line Gene CNV Profiles

cell line derived from endometrium (Cancer Cell Line Encyclopedia)

Set type: cell line
Association: gene-cell line associations by copy number variation of gene across cell lines
Measurement: copy number variation by microarray

High copy number (608):
TSPAN11, DDX11, BICD1, PXYLP1, FGD4, SPSB4, DDX11-AS1, RESF1, RASA2, H3-5, ZBTB38, DNM1L, RNF7, GRK7, ATP1B3, XRN1, ATR, ARHGAP9, INHBE, GLI1, INHBC, MBD6, DCTN2, MARS1, DDIT3,
MIR26A2, CTDSP2, CYP27B1, METTL1, EEF1AKMT3, AVIL, TSFM, TSPAN31, AGAP2-AS1, OS9, AGAP2, TFDP2, ARHGEF25, SLC26A10P, B4GALNT1, KIF5A, DTX3, PIP4K2C, FRMD3, MRPL15, LYPLA1, HCN1, GK5, LINC00977, BCAT1,
LINC02909, MARCHF9, CDK4, CTAGE1, CRHBP, AGGF1, ZBED3, SNORA47, NSA2, GFM2, MIR4423, SYDE2, MCOLN3, DNAI3, S100Z, NCRUPAR, F2R, F2RL2, GCNT4, MOB2, AMY2A, POC5, POLK, HMGCR, IRAG2,
CMYA5, TENT2, JMY, HOMER1, NEFH, MTX3, THBS4, ZBED3-AS1, OTP, TBCA, FAM169A, WDR41, PDE8B, ZCCHC9, ANKRD34B, FAM151B, ZFYVE16, ETFRF1, LOC644936, CRSP8P, DNAI7, SERINC5, F2RL1, ANKRD31, KRAS,
DENND5B-AS1, AMN1, ETFBKMT, DENND5B, SINHCAF, FLJ13224, MTRNR2L2, RASGRF2, DHFR, MSH3, CERT1, SCAMP1, LHFPL2, BHMT, MIR5003, BHMT2, ARSB, DMGDH, IQGAP2, CABLES1, RBBP8, MIR4741, TMEM132D, AP3B1, PCAT1,
MIR1208, YARS2, PKP2, SPZ1, CCDC88A, SLC35D4, RIOK3, RMC1, MIR1207, CKMT2, CKMT2-AS1, MIR1206, MIR1205, MTVR2, DGKE, MIR3614, TRIM25, CASC8, CDC42EP4, MTNAP1, CPSF4L, COIL, C17orf67, MRPS23, CUEDC1,
WDR45B, CNTN6, POU5F1B, COG1, SSTR2, VCF1, RFNG, AKAP1, NOG, SIRT7, MAFG, PYCR1, MAFG-AS1, MYADML2, STRA13, ASPSCR1, NOTUM, NPB, PCYT2, SOX9, BAIAP2, VEZF1, SRSF1, NPTX1, ZNF750,
ALK, RNF126P1, NARF, CYBC1, SCPEP1, CEP131, TEPSIN, NDUFAF8, FN3K, FN3KRP, RAB40B, MIR4730, ENDOV, FOXK2, LOC100507351, P4HB, ALYREF, ARHGDIA, MGAT5B, PPP1R27, MCRIP1, GCGR, UTS2R, MGC16275, RPL38,
HEXD, SCARNA16, SNHG20, MIR4316, CHMP6, BAIAP2-DT, FASN, DCXR, RAC3, LRRC45, DUS1L, GPS1, UBALD2, TEX19, CD7, SECTM1, FLJ45079, QRICH2, ANAPC11, MIR3065, MIR657, MIR338, MIR1250, TBCD, ANKFN1,
MPO, LPO, EPX, MKS1, OR4D1, OR4D2, MSX2P1, DYNLL2, SUPT4H1, MIR142, TSPOAP1, MIR4736, SPHK1, SGSH, SLC26A11, LOC400620, SLC25A10, TMEM105, MRPL12, LINC00482, SLC38A10, LOC100294362, METTL23, MIR636, SRSF2,
RNF213, MIR3186, LINC00511, ZACN, EXOC7, DNAI2, TTYH2, CDC73, ARL16, GPRC5C, KIF19, MIR4740, GPR142, BTBD17, HGS, TRIM47, TRIM65, MRPL38, UNC13D, WBP2, TSPAN10, CCDC137, PDE6G, OXLD1, HID1,
OTOP2, OTOP3, CDR2L, ATP5PD, MRPL58, CD300E, FDXR, CD300C, RNF157-AS1, FBF1, PRPSAP1, KCTD2, AANAT, FOXJ1, CD300A, CD300LB, LINC00861, PVT1, TSPOAP1-AS1, RNF157, MFSD11, USH1G, LRRC37A3, JMJD6, KCNJ2,
KCNJ2-AS1, JPT1, SOCS3, ST6GALNAC1, GALR2, SNORD1A, SNORD1B, ST6GALNAC2, NT5C, ARMC7, LINC00673, GRIN2C, NAT9, SLC38A12, SLC16A5, OGFOD3, ACTG1, CD300LD, CD300LD-AS1, UBE2O, CDK3, SLC39A11, CYGB, PRCD, SNORD1C,
SNHG16, SEC14L1, LINC00469, PCTP, RHBDF2, ZNF185, SUMO2, NUP85, HSF5, RNF43, MTMR4, SEPTIN4, NPLOC4, MMD, TOM1L1, COX11, FADS6, MXRA7, MIR1204, KCNJ16, LINC00941, CANT1, LGALS3BP, ENGASE, CD300LF,
MIR3615, NHERF1, RAB37, EIF4A3, GAA, SRP68, KRTAP4-8, SYNGR2, TK1, AFMID, IL40, TMEM235, BIRC5, TMC8, TMC6, TEN1-CDK3, TEN1, ACOX1, TNRC6C, SDK2, MIR4739, CARD14, FSCN2, MIR4738, UNK,
FAAP100, H3-3B, TMEM100, SYT10, EVPL, MRPS7, LOC100287042, GGA3, MIF4GD, HLF, PGS1, STXBP4, MAP2K6, C1QTNF1-AS1, C1QTNF1, METRNL, CAPRIN2, IPO8, QTGAL, FUT9, LINC02089, GSTA2, GALK1, MIR4753, ENPP7,
TEX14, MIR4524A, MIR4524B, ABCA6, RAD51C, DNAH17, TARBP1, SLC25A19, CEP295NL, TIMP2, CCDC57, KIF2B, APOH, ERLN, SAP30BP, ITGB4, MIR3678, PRR29, LINC01354, ARID4B, ICAM2, ERN1, CBX8, CBX2, FAM20A,
PRKAR1A, MIR635, WIPI1, SLC16A6, ARSG, LIMD2, LOC729683, STRADA, LOC440461, GH2, TCAM1P, GH1, CSH2, CD79B, CSH1, ABCA10, PLEKHM1P1, ABCA9, ABCA8, SMIM5, RECQL5, PSMD12, BPIFB2, BPIFB6, USP36,
MAPRE1, CSNK1D, CBX4, SMG8, TACO1, CASKIN2, TSEN54, TMEM94, GRB2, MIR634, DNMT3B, BPIFB3, BPIFB4, SCN4A, SLC16A3, GNA13, AMZ2P1, CA4, ABCA5, AXIN2, CCDC47, PSMC5, FTSJ3, DDX42, SMARCD2,
AMZ2, CSHL1, HELZ, PPM1E, LINC01132, IRF2BP2, LINC00184, CCDC40, MIR4729, MIR301A, PRR11, YPEL2, MIR454, SKA2, GDPD1, MAP3K3, MYC, KPNA2, RGS9, SNORD104, SNORA50C, SCARNA20, LINC00674, ARHGAP27P1, MYO15B,
CYB561, ACE, KCNH6, PTRH2, COMMD7, MILR1, MIR5047, POLG2, MIR3064, SUN5, LLGL2, LRATD2, CACNG5, DHX40, PECAM1, CYTH1, SNORA38B, NOL11, DDX5, TBX2, MIR4737, RNFT1, WFDC21P, LOC653653, TBC1D3P1-DHX40P1,
CHCT1, CLTC, ORC3, PVALEF, LOC149950, C20orf203, AKIRIN2, KRTAP4-7, DCAF7, SEPTIN9, C17orf58, BPTF, PPM1D, CEP95, LINC02875, HEATR6, FHIT, NACA2, LYRM2, TBX4, TBC1D16, MDN1, ADAMTS20, LOC100507424, RHNO1,
FOXM1, PRKCA, CA10, CACNG4, TEX2, XKR6, SPACA1, SMURF2, INTS2, EXPH5, TBC1D3P2, LOC283440, USP32, APPBP2, MARCHF10, TANC2, CRACR2A, CASP8AP2, SRSF12, PNRC1, PM20D2, GABRR1, PLAGL2, TSPYL3, ITFG2,
NRIP2, FKBP4, PRMT8, POFUT1, UBE2J1, RRAGD, LOC574538, CACNG1, TSPAN9, RPS6KB1, ANKRD6, SLC6A12, PITPNC1, NOL4L, GABRR2, RNGTT, MED13, BRIP1, ASXL1, EFCAB3, KIF3B, TULP3, MRC2, TLK2, CACNA1C-AS1,
HSD3BP4, VMP1, HCK, TM9SF4, CCM2L, CNR1, METTL2A, DEFB115

Low copy number (149):
PAMR1 PRR23C BCAS1 SH3YL1 CDON MME ALMS1 NDUFAF2 HS3ST3B1 SOX6 MISO1 WDR7 SRPRB C3orf36 OR4N2 OCRL ASTE1 ACKR4 NPHP3 UBA5 CDV3 BFSP2 TF RYK AMOTL2
MIR4788 ANAPC13 KY CEP63 PIK3R4 COL6A4P2 DNAJC13 P3H2 BCL11B COL6A6 SNORA58 MIR5704 NUDT16 NUDT16L2P LOC339874 ZNF717 ACP3 SLCO2A1 FAM86C2P ATP2C1 MRPL3 TMC1 NPHP3-AS1 TOPBP1 NPAS3
RARB FCGBP MRPL19 LOC400736 WLS ACAD11 NPHP3-ACAD11 NTSR1 GNG12-AS1 PRAMEF14 PRAMEF9 PRAMEF15 OR11H2 FBXO16 NEK11 OR4M1 RAB6B KAZN LRRC69 TMEM108 LINC00534 OR4Q3 OCLN RASGRP3 BTBD10
COL6A5 FAM86HP DUSP22 CHST2 SIAH2 ERICH6 RUVBL1 SLC9A9-AS1 PRKAA2 TM4SF1 TM4SF18 WWTR1-AS1 TM4SF4 DIPK2A SERP1 TSC22D2 EIF2A HLTF GYG1 HPS3 HLTF-AS1 CP RAB7A LOC653712 ACAD9
PLPP3 CLRN1 SEC61A1 OR4F5 C8B RPN1 LINC01565 LOC646903 ANKUB1 COMMD2 PFN2 AGTR1 SUCNR1 AADACP1 CPA3 MCM2 TPRA1 GATA2 DNAJB8 LOC90246 DNAJB8-AS1 GPR171 MIR548AQ ABTB1 TRPC1
FYB2 CFAP92 WWTR1 EPHB1 AADACL2 IGSF10 TRH PODXL2 KBTBD12 PLSCR2 PLSCR4 TMCC1-DT PLSCR5 ZIC4 ZIC1 CLRN1-AS1 GPR87 PLS1 C8A GP9 MIR5095 RNF13 TMPRSS11E MIR5186
